Organism: Homo sapiens
Source: Gene Ontology annotations
Aspect: molecular function
Evidence codes: IEA electronic annotation; IPI physical interaction; NAS non-traceable author statement

Genes annotated directly (4):
- NOL3 (nucleolar protein 3): enables, IEA
- FADD: enables, IPI with CASP8 PMID:11717445; IPI with CASP10 PMID:11717445
- CASP10 (caspase 10): enables, IPI with FADD PMID:11717445
- CASP8 (caspase 8): enables, IPI with FADD PMID:11717445

Complexes and other annotated entities (1):
- Caspase-8 complex: enables, NAS PMID:11717445

GO term: death effector domain binding
Binding to a DED domain (death effector domain) of a protein, a homotypic protein interaction module composed of a bundle of six alpha-helices that is related in structure to the death domain (DD).
Identifier: GO:0035877
Synonyms: DED binding
Parent terms: is a protein domain specific binding
